# Aloof

Organism: Homo sapiens
Source: Harmonizome dataset DisGeNET Gene-Disease Associations
Set type: disease
Association: gene-disease associations curated from genetic association studies
Measurement: genetic association by data aggregation from genome-wide association and other genetic association studies

Genes (77):
- PRNP (prion protein (Kanno blood group))
- HSPA5 (heat shock protein family A (Hsp70) member 5)
- MCHR1 (melanin concentrating hormone receptor 1)
- MAPK8 (mitogen-activated protein kinase 8)
- CASR (calcium sensing receptor)
- ERBB2 (erb-b2 receptor tyrosine kinase 2)
- CXADR (CXADR cell adhesion molecule)
- TGFBI (transforming growth factor beta induced)
- ACTB (actin beta)
- TRPC6 (transient receptor potential cation channel subfamily C member 6)
- SMAD4 (SMAD family member 4)
- APEX1 (apurinic/apyrimidinic endodeoxyribonuclease 1)
- SMN2 (survival of motor neuron 2, centromeric)
- SPG7 (SPG7 matrix AAA peptidase subunit, paraplegin)
- RMC1 (regulator of MON1-CCZ1)
- TRIM13 (tripartite motif containing 13)
- NOS3 (nitric oxide synthase 3)
- ANGPTL3 (angiopoietin like 3)
- MAPKAPK2 (MAPK activated protein kinase 2)
- CAMSAP2 (calmodulin regulated spectrin associated protein family member 2)
- EBPL (EBP like)
- CSE1L (chromosome segregation 1 like)
- APOA1 (apolipoprotein A1)
- BCAR1 (BCAR1 scaffold protein, Cas family member)
- EIF2AK3 (eukaryotic translation initiation factor 2 alpha kinase 3)
- RYR2 (ryanodine receptor 2)
- FN1 (fibronectin 1)
- SMN1 (survival of motor neuron 1, telomeric)
- ENDOG (endonuclease G)
- PDGFRB (platelet derived growth factor receptor beta)
- CDH1 (cadherin 1)
- PLXNA2 (plexin A2)
- HSPA4 (heat shock protein family A (Hsp70) member 4)
- EDIL3 (EGF like and discoidin domains 3)
- CXCL12 (C-X-C motif chemokine ligand 12)
- SMAD3 (SMAD family member 3)
- ARR3 (arrestin 3)
- CHRM3 (cholinergic receptor muscarinic 3)
- TSPO (translocator protein)
- ELK3 (ETS transcription factor ELK3)
- STRC (stereocilin)
- CAV1 (caveolin 1)
- RAMP2 (receptor activity modifying protein 2)
- CYLD (CYLD lysine 63 deubiquitinase)
- HSPA2 (heat shock protein family A (Hsp70) member 2)
- RYR1 (ryanodine receptor 1)
- RIPK1 (receptor interacting serine/threonine kinase 1)
- FAM20A (FAM20A golgi associated secretory pathway pseudokinase)
- HOMER1 (homer scaffold protein 1)
- PLN (phospholamban)
- TNMD (tenomodulin)
- GDF15 (growth differentiation factor 15)
- BMF (Bcl2 modifying factor)
- HSPA1B (heat shock protein family A (Hsp70) member 1B)
- LYZ (lysozyme)
- CEACAM16 (CEA cell adhesion molecule 16, tectorial membrane component)
- CTNND1 (catenin delta 1)
- GEMIN5 (gem nuclear organelle associated protein 5)
- ROS1 (ROS proto-oncogene 1, receptor tyrosine kinase)
- NR1I3 (nuclear receptor subfamily 1 group I member 3)
- CRY2 (cryptochrome circadian regulator 2)
- TNC (tenascin C)
- CASP3 (caspase 3)
- CAT (catalase)
- IL17A (interleukin 17A)
- SLC1A5 (solute carrier family 1 member 5)
- HSPA1A (heat shock protein family A (Hsp70) member 1A)
- PRKAR1A (protein kinase cAMP-dependent type I regulatory subunit alpha)
- RBP4 (retinol binding protein 4)
- RPE (ribulose-5-phosphate-3-epimerase)
- PKD1 (polycystin 1, transient receptor potential channel interacting)
- DSG1 (desmoglein 1)
- ROCK1 (Rho associated coiled-coil containing protein kinase 1)
- GFAP (glial fibrillary acidic protein)
- SPRY2 (sprouty RTK signaling antagonist 2)
- EHD2 (EH domain containing 2)
- PAEP (progestagen associated endometrial protein)

Link: https://www.disgenet.org/browser/0/1/0/C0860659
